MYCL (Homo sapiens): relations recorded in curated interaction databases

MYCL interacts with ACTL6A (BioGRID) [PMID 29028833]; AK6 (IntAct) [PMID 28514442]; APPBP2 (IntAct/BioGRID) [PMID 28514442, 33961781]; AURKA (IntAct/BioGRID) [PMID 28514442, 33961781]; BRD8 (IntAct/BioGRID) [PMID 28514442, 33961781]; CASK (IntAct/BioGRID) [PMID 28514442, 33961781]; CATSPER1 (IntAct/BioGRID) [PMID 32296183]; CCNK (IntAct/BioGRID) [PMID 32296183]; CTU1 (IntAct/BioGRID) [PMID 28514442, 33961781]; CTU2 (IntAct/BioGRID) [PMID 28514442, 33961781]; DMAP1 (IntAct/BioGRID) [PMID 28514442, 33961781]; DPH1 (IntAct/BioGRID) [PMID 28514442, 33961781]; EP400 (IntAct/BioGRID) [PMID 28514442, 29028833, 33961781]; EPC1 (IntAct/BioGRID) [PMID 28514442, 29028833, 33961781]; EPC2 (IntAct/BioGRID) [PMID 28514442, 33961781]; FAM83H (IntAct/BioGRID) [PMID 28514442, 33961781]; FBRS (IntAct/BioGRID) [PMID 28514442]; FOXK1 (IntAct/BioGRID) [PMID 28514442]; HCCS (IntAct/BioGRID) [PMID 28514442, 33961781]; ING3 (IntAct/BioGRID) [PMID 28514442, 33961781]; JAZF1 (IntAct/BioGRID) [PMID 28514442, 33961781]; KAT5 (IntAct/BioGRID) [PMID 28514442, 33961781]; KIF5A (IntAct/BioGRID) [PMID 28514442, 33961781]; KIF5B (IntAct/BioGRID) [PMID 28514442, 33961781]; KIF5C (IntAct/BioGRID) [PMID 28514442, 33961781].
MYCL interacts with KLC1 (IntAct/BioGRID) [PMID 28514442, 33961781]; KLC2 (IntAct/BioGRID) [PMID 28514442, 33961781]; KLC3 (IntAct/BioGRID) [PMID 28514442, 33961781]; KLC4 (IntAct/BioGRID) [PMID 28514442, 33961781]; MAX (IntAct/BioGRID/HPRD) [PMID 2006410, 10229200, 27705803, 29028833]; MBTD1 (IntAct/BioGRID) [PMID 28514442, 33961781]; MEAF6 (IntAct/BioGRID) [PMID 28514442, 33961781]; MORF4L1 (IntAct/BioGRID) [PMID 28514442, 33961781]; MRGBP (IntAct/BioGRID) [PMID 28514442, 33961781]; MXD1 (HPRD) [PMID 11602341]; NAGK (IntAct/BioGRID) [PMID 28514442, 33961781]; OTUD6A (IntAct/BioGRID) [PMID 32296183]; PRKAA2 (IntAct/BioGRID) [PMID 32296183]; RUVBL1 (IntAct/BioGRID) [PMID 28514442, 33961781]; RUVBL2 (IntAct/BioGRID) [PMID 28514442]; SUPT20H (IntAct/BioGRID) [PMID 28514442, 33961781]; SUPT7L (IntAct/BioGRID) [PMID 28514442, 33961781]; TAF5L (IntAct/BioGRID) [PMID 28514442, 33961781]; TAF9 (BioGRID) [PMID 28514442]; TOP3B (BioGRID) [PMID 35748872]; TRRAP (IntAct/BioGRID) [PMID 28514442, 33961781]; VPS72 (IntAct/BioGRID) [PMID 28514442, 29028833, 33961781]; YEATS4 (IntAct/BioGRID) [PMID 28514442, 33961781].
MYCL is in a complex with MAX (IntAct) [PMID 14681455, 24384812].